Gene set: ribose phosphate biosynthetic process
Species: Homo sapiens
Database: Harmonizome dataset GO Biological Process Annotations 2015
Description: The chemical reactions and pathways resulting in the formation of ribose phosphate, any phosphorylated ribose sugar. (Gene Ontology, GO_0046390)
Link: http://amigo.geneontology.org/amigo/term/GO:0046390
Set type: biological process

Genes (134):
- AMPD3 (adenosine monophosphate deaminase 3)
- NME5 (NME/NM23 family member 5)
- VPS9D1 (VPS9 domain containing 1)
- LDHC (lactate dehydrogenase C)
- ATP5MGL (ATP synthase membrane subunit g like)
- RFK (riboflavin kinase)
- ADK (adenosine kinase)
- CAD (carbamoyl-phosphate synthetase 2, aspartate transcarbamylase, and dihydroorotase)
- UPP2 (uridine phosphorylase 2)
- ADM (adrenomedullin)
- GUCY2D (guanylate cyclase 2D, retinal)
- UMPS (uridine monophosphate synthetase)
- PPCS (phosphopantothenoylcysteine synthetase)
- GART (phosphoribosylglycinamide formyltransferase, phosphoribosylglycinamide synthetase, phosphoribosylaminoimidazole synthetase)
- RP2 (RP2 activator of ARL3 GTPase)
- AK9 (adenylate kinase 9)
- PRPS1 (phosphoribosyl pyrophosphate synthetase 1)
- PAPSS2 (3'-phosphoadenosine 5'-phosphosulfate synthase 2)
- ATP5PF (ATP synthase peripheral stalk subunit F6)
- NME6 (NME/NM23 nucleoside diphosphate kinase 6)
- SLC26A1 (solute carrier family 26 member 1)
- SLC25A13 (solute carrier family 25 member 13)
- PRKAG2 (protein kinase AMP-activated non-catalytic subunit gamma 2)
- PANK1 (pantothenate kinase 1)
- PPCDC (phosphopantothenoylcysteine decarboxylase)
- SLC26A2 (solute carrier family 26 member 2)
- NME8 (NME/NM23 family member 8)
- ADCY9 (adenylate cyclase 9)
- ATP5MC2 (ATP synthase membrane subunit c locus 2)
- UCK2 (uridine-cytidine kinase 2)
- UCKL1 (uridine-cytidine kinase 1 like 1)
- MT-ATP6 (mitochondrially encoded ATP synthase 6)
- AK5 (adenylate kinase 5)
- PAICS (phosphoribosylaminoimidazole carboxylase and phosphoribosylaminoimidazolesuccinocarboxamide synthase)
- ATP5F1A (ATP synthase F1 subunit alpha)
- GMPS (guanosine monophosphate synthase)
- AMPD2 (adenosine monophosphate deaminase 2)
- ATP5MG (ATP synthase membrane subunit g)
- NIPSNAP2 (nipsnap homolog 2)
- ATP5F1E (ATP synthase F1 subunit epsilon)
- UPRT (uracil phosphoribosyltransferase homolog)
- PANK3 (pantothenate kinase 3)
- HPRT1 (hypoxanthine phosphoribosyltransferase 1)
- DHODH (dihydroorotate dehydrogenase (quinone))
- IMPDH1 (inosine monophosphate dehydrogenase 1)
- NPPB (natriuretic peptide B)
- RAMP2 (receptor activity modifying protein 2)
- NPPC (natriuretic peptide C)
- NPR2 (natriuretic peptide receptor 2)
- ATIC (5-aminoimidazole-4-carboxamide ribonucleotide formyltransferase/IMP cyclohydrolase)
- CALCRL (calcitonin receptor like receptor)
- ADCY10 (adenylate cyclase 10)
- ADCY4 (adenylate cyclase 4)
- TAAR1 (trace amine associated receptor 1)
- COASY (Coenzyme A synthase)
- GUCY1A2 (guanylate cyclase 1 soluble subunit alpha 2)
- ATP5PO (ATP synthase peripheral stalk subunit OSCP)
- SLC35B2 (solute carrier family 35 member B2)
- DCAKD (dephospho-CoA kinase domain containing)
- ACACA (acetyl-CoA carboxylase alpha)
- AQP1 (aquaporin 1 (Colton blood group))
- UPP1 (uridine phosphorylase 1)
- AK1 (adenylate kinase 1)
- GUCY2C (guanylate cyclase 2C)
- PRPS1L1 (phosphoribosyl pyrophosphate synthetase 1 like 1)
- PFAS (phosphoribosylformylglycinamidine synthase)
- PPAT (phosphoribosyl pyrophosphate amidotransferase)
- ATP5MF (ATP synthase membrane subunit f)
- TCIRG1 (T cell immune regulator 1, ATPase H+ transporting V0 subunit a3)
- TGFB1 (transforming growth factor beta 1)
- NME7 (NME/NM23 family member 7)
- ADCY6 (adenylate cyclase 6)
- STOML2 (stomatin like 2)
- ATP5F1D (ATP synthase F1 subunit delta)
- ATP5ME (ATP synthase membrane subunit e)
- PAPSS1 (3'-phosphoadenosine 5'-phosphosulfate synthase 1)
- IMPDH2 (inosine monophosphate dehydrogenase 2)
- AMPD1 (adenosine monophosphate deaminase 1)
- UCK1 (uridine-cytidine kinase 1)
- MT-ATP8 (mitochondrially encoded ATP synthase 8)
- PANK4 (pantothenate kinase 4 (inactive))
- ATP5MC3 (ATP synthase membrane subunit c locus 3)
- ALDOA (aldolase, fructose-bisphosphate A)
- SLC35B3 (solute carrier family 35 member B3)
- CTPS2 (CTP synthase 2)
- ADCY2 (adenylate cyclase 2)
- ADCY5 (adenylate cyclase 5)
- ADSL (adenylosuccinate lyase)
- DMAC2L (distal membrane arm assembly component 2 like)
- PANK2 (pantothenate kinase 2)
- PKLR (pyruvate kinase L/R)
- NPPA (natriuretic peptide A)
- NPR1 (natriuretic peptide receptor 1)
- PRPS2 (phosphoribosyl pyrophosphate synthetase 2)
- ATP5PD (ATP synthase peripheral stalk subunit d)
- ATP5MC1 (ATP synthase membrane subunit c locus 1)
- ADSS1 (adenylosuccinate synthase 1)
- NME1 (NME/NM23 nucleoside diphosphate kinase 1)
- ATP6V0A4 (ATPase H+ transporting V0 subunit a4)
- GUK1 (guanylate kinase 1)
- ADSS2 (adenylosuccinate synthase 2)
- GUCA2B (guanylate cyclase activator 2B)
- G6PD (glucose-6-phosphate dehydrogenase)
- APRT (adenine phosphoribosyltransferase)
- ADCY3 (adenylate cyclase 3)
- CMPK1 (cytidine/uridine monophosphate kinase 1)
- ADCY8 (adenylate cyclase 8)
- CTPS1 (CTP synthase 1)
- GUCY1B1 (guanylate cyclase 1 soluble subunit beta 1)
- ATP5PB (ATP synthase peripheral stalk-membrane subunit b)
- ATP6V0A1 (ATPase H+ transporting V0 subunit a1)
- NME9 (NME/NM23 family member 9)
- ATP5F1C (ATP synthase F1 subunit gamma)
- ATP5F1B (ATP synthase F1 subunit beta)
- SURF1 (SURF1 cytochrome c oxidase assembly factor)
- ADCY7 (adenylate cyclase 7)
- AK2 (adenylate kinase 2)
- HTR2B (5-hydroxytryptamine receptor 2B)
- ACACB (acetyl-CoA carboxylase beta)
- PRTFDC1 (phosphoribosyl transferase domain containing 1)
- GUCY1A1 (guanylate cyclase 1 soluble subunit alpha 1)
- NME4 (NME/NM23 nucleoside diphosphate kinase 4)
- ATP6V0A2 (ATPase H+ transporting V0 subunit a2)
- DPYD (dihydropyrimidine dehydrogenase)
- HTR2C (5-hydroxytryptamine receptor 2C)
- AK3 (adenylate kinase 3)
- PYGL (glycogen phosphorylase L)
- GUCY2F (guanylate cyclase 2F, retinal)
- CHCHD10 (coiled-coil-helix-coiled-coil-helix domain containing 10)
- ADORA2A (adenosine A2a receptor)
- UCN2 (urocortin 2)
- ADCY1 (adenylate cyclase 1)
- NME3 (NME/NM23 nucleoside diphosphate kinase 3)
- ACOT7 (acyl-CoA thioesterase 7)
